protein deacetylase activity (GO:0033558)
Danio rerio, FishEnrichr library GO Molecular Function 2018

Set type: genes annotated to a Gene Ontology molecular function

Genes (10):
brms1, brms1la, brms1lb, hdac6, sap30l, sin3aa, sin3ab, sin3b, sirt2, suds3
